Organism: Homo sapiens
Source: Enrichr library Rummagene transcription factors
Set type: gene sets mined from supplementary tables of open-access papers
Resource: https://rummagene.com/

Genes (998):
AARS2 ABCC8 ABLIM2 ABRA ABTB1 ACOT11 ACOT4 ACOT7 ACTB ACTL6B ACTRT3 ADCY5 ADGRG6 ADK AEBP1 AFF3 AGA AGAP2 AHCYL2 AK2 AK6 AKAP12 AKIRIN2 AKR1A1 AKR1B1
ALAS1 ALDH3A2 ALDOA ALYREF AMFR AMPH ANKFY1 ANKH ANKRD26 ANKRD52 ANXA2 ANXA2P2 AOPEP AP1G2 AP1S2 AP2M1 AP3B2 APEH API5 APLN APLNR APOC1 APOD APOL1 APOL2
APOLD1 APPL2 ARC ARF1 ARF4 ARG2 ARGLU1 ARHGDIA ARHGEF17 ARHGEF4 ARL4D ARNT2 ARPC3 ARPP21 ARRB1 ASAH1 ASAP1 ASS1 ATF3 ATF6B ATG2A ATG7 ATN1 ATP13A2 ATP1B2
ATP1B3 ATP2C2 ATP6AP1 ATP6V0D1 ATXN10 B2M B3GNT5 B4GALT6 BAG3 BAG6 BAIAP3 BCAS2 BCAT1 BCL11A BCL6 BEND5 BID BLVRA BMAL1 BTG1 BTG2 BZW1 C1QB C1QC C3AR1
CABLES1 CACNA1D CADPS CADPS2 CALCRL CALR CALY CAMK1D CAMK1G CAPG CAPRIN1 CARHSP1 CAVIN2 CBARP CBLN4 CBX5 CCDC184 CCDC6 CCDC82 CCDC97 CCL18 CCL3 CCL3L1 CCL3L3 CCN1
CCN2 CCNI CCNL1 CCNYL1 CCNYL2 CCNYL3 CD24 CD274 CD53 CD69 CD74 CD86 CDC37 CDK20 CDK5R1 CDK9 CDKN1A CDO1 CDR2 CDYL CELF5 CELSR2 CENPP CENPW CEP41
CEP63 CEP76 CERS1 CES4A CFAP20 CFAP91 CH25H CHGA CHGB CHML CHRNA1 CHTOP CIC CITED2 CKB CKS2 CLCA4 CLEC4A CLIP3 CLMP CLTRN CLU CLVS2 CMIP CNIH4
CNPY3 CNTNAP1 CNTNAP5 COA3 COA6 COL12A1 COL5A3 COMMD4 COMMD6 COPA COPRS COPS7A COPS8 COQ4 COTL1 COX4I1 COX5A COX8A CP CPD CPLX1 CPNE5 CPNE6 CPSF1 CPSF6
CPVL CREBBP CRH CRLF3 CRYM CSF2RA CSMD1 CSTF2 CTDSPL2 CTH CTSB CTSC CTSS CUL4B CUTA CXCL1 CXCL2 CXCL3 CXCL5 CXCL6 CYBB CYC1 DAZAP2 DDAH2 DDOST
DDX18 DDX3X DDX52 DEDD2 DENND4B DHRS11 DHRS7B DHX9 DLAT DLG1 DLGAP1 DLGAP2 DLX4 DNAJA3 DNAJA4 DNAJB1 DNAJB5 DNAJC27 DNAJC7 DNM1 DNMT1 DPH3 DPH3P1 DPY19L1 DRD3
DTNA DUSP1 DUSP29 DUSP4 DUSP5 DUSP6 EBP EFHD2 EGR1 EGR2 EGR3 EGR4 EIF1 EIF1B EIF2A EIF4A3 EIF4E EIF4E3 EIF5A EIF5AL1 ELAVL1 ELAVL3 ELP5 EMC4 EMP1
ENHO ENO2 ENTPD1 EPHA7 EPHB6 EPN1 EPS15L1 ERC1 ERICH3 ERRFI1 ETS2 ETV1 ETV5 EXOC5 EXOSC10 FAM107A FAM120C FAM135B FAM219B FASN FAT2 FBLN7 FBXL18 FBXO15 FBXO28
FBXO3 FBXO33 FBXO41 FBXO9 FCER1G FGF12 FGL2 FHL1 FICD FKBP15 FKBP4 FKBP5 FMN2 FNDC4 FNDC9 FOSB FOSL2 FOXRED2 FPR2 FPR3 FSTL4 FTSJ1 FUS FYRD1 GABBR1
GABRA1 GABRG2 GABRG3 GAD1 GADD45G GADD45GIP1 GAL3ST4 GALNT10 GALNT9 GALT GANAB GAPDH GATD3 GCNT1 GDI1 GDPGP1 GEM GEMIN7 GFAP GFM1 GFRA2 GGA1 GGCX GIMAP1 GLA
GLIPR1 GLP2R GLS GLYR1 GNB1 GNB5 GNG13 GNG7 GORASP1 GOT1 GPATCH4 GPC1 GPI GPR183 GPR34 GPX1 GPX3 GRAMD1B GRB10 GRIK2 GRINA GSR GSTM1 GSTM5 GTF2F1
GTF2H2 GTF2H2C GTF2H2C_2 GTPBP4 GUF1 GUK1 HAGH HAVCR2 HBA1 HBA2 HBB HBD HCCS HCLS1 HCST HECTD2 HELQ HLA-DMA HLA-DRA HLA-DRB1 HLA-DRB3 HLA-DRB4 HLA-DRB5 HM13 HMGN1
HNRNPA0 HNRNPA2B1 HNRNPA3 HNRNPD HNRNPM HOXD1 HPRT1 HR HS6ST2 HSPA1B HSPB1 HSPB3 HTR1F HTR2C IDH3G IFIT3 IFRD1 IFT22 IGSF9B ILF3 ILRUN IMP4 INF2 INHBA INPP5A
IQSEC1 IQSEC3 ISCA2 ISCU ISLR ITGAX ITGB2 ITPRIPL2 JAG1 JMJD1C JPT1 JUNB KAT5 KAZN KBTBD2 KBTBD4 KCNAB2 KCNB2 KCNC3 KCND3 KCNH1 KCNIP2 KCNIP3 KCNIP4 KCNJ8
KCNK1 KCNQ3 KCTD12 KCTD5 KDM5A KHDC4 KHDRBS1 KHDRBS3 KIF1A KIF21B KIF5A KIF5B KLC2 KLF2 KLF4 KLF5 KLF6 KNDC1 KYAT3 L1CAM LAMA4 LARP1 LAT2 LCAT LDOC1
LENG8 LHFPL6 LMTK3 LONRF2 LPXN LRCH1 LRP12 LRP8 LRPAP1 LRRC37A LRRC37A2 LRRC37A3 LRRC37B LRRC41 LRRK1 LSG1 LST1 LYPLA1 MAF MAN1A1 MANEA MANEAL MAOB MAP4 MAPK1IP1L
MAPK8 MAPK8IP3 MAPKAPK5 MAPRE3 MARF1 MAST1 MAST2 MAST3 MAT2A MCL1 MDFIC MDH1 MEPE MGST3 MICAL2 MICOS13 MIDN MKKS MLH1 MLIP MLLT10 MMD2 MOAP1 MON2 MPEG1
MRAP2 MREG MRO MRPL13 MRPL30 MRPL54 MRPL57 MRPS30 MRPS34 MRPS6 MS4A7 MSI2 MT1X MT2A MTSS2 MTUS1 MYL4 MYPOP MYRFL NABP1 NACAD NAP1L3 NAP1L5 NAPA NAT9
NCALD NCBP1 NCBP2 NCBP2L NCDN NCOA2 NCOR2 NDRG3 NDRG4 NDUFAF3 NDUFAF4 NDUFS3 NDUFS7 NEBL NEFM NEGR1 NEU1 NF2 NFIL3 NGEF NLRP2 NLRP7 NME7 NMNAT2 NOL12
NPAS2 NPAS4 NPL NPTX2 NPTXR NR4A1 NR4A2 NR4A3 NR5A2 NRCAM NRXN3 NSG1 NTMT1 NTPCR NUBP1 NUDT18 NUDT3 NUP98 NWD1 OAS1 OAS3 OAZ1 OCA2 OLR1 OPN1SW
OSBP OSBPL3 OTOF OTOGL OTUB1 OTUD1 PACSIN1 PAFAH1B1 PAK1 PAMR1 PANK2 PANX1 PANX2 PAPLN PARP2 PAWR PCBP1 PCBP2 PCDH11X PCDH11Y PCDH8 PCNT PCSK1 PDE10A PDE4A
PDE4D PDIA3 PDK2 PDLIM2 PDP1 PDZD2 PFKFB2 PFKFB3 PFKP PGAP1 PGK1 PHF24 PHKG1 PHLDA1 PHLDB2 PHRF1 PHYHIPL PI4KA PIANP PIGC PIGW PIH1D1 PITPNA PLA2G5 PLBD2
PLD2 PLD3 PLEKHA6 PLEKHM2 PLPBP PLXNA2 PLXNB2 PNCK PNMA1 PNMA8A PNPLA7 PNPO PNRC1 POFUT2 POLR2A POLR2C POLR3K PPFIA3 PPFIA4 PPIP5K1 PPM1D PPP1R15A PPP2R1B PPP2R2C PPP2R5E
PRDM1 PRDM2 PRDX4 PRELID1 PREPL PRKCG PRKCH PRKCZ PRMT5 PRMT9 PRNP PRPF19 PRPF6 PRPF8 PRRC2A PRRC2B PRSS1 PRSS2 PRSS3 PRSS3P2 PSAP PSMB4 PSMB6 PSMC4 PSPC1
PTGDS PTGFRN PTGS2 PTK2B PTP4A1 PTPN12 PTPN2 PTPN5 PTPRN2 PTPRR PYGB R3HDM2 RAB3A RAB7A RABL3 RAI1 RAP1GAP RASD1 RBKS RBM14 RBM14-RBM4 RBM22 RBM3 RBM5 RBMS1
RC3H2 RDH10 RFX3 RGL2 RGR RGS1 RGS18 RGS2 RGS4 RGS7 RHBDD2 RHOB RHOJ RING1 RIPOR1 RLBP1 RNASE6 RND3 RNF213 RNGTT ROS1 RPA2 RPF1 RPH3A RPL3
RPLP1 RPLP2 RPN2 RPS27 RPS27A RPS28 RPS6KA1 RPUSD3 RRAGA RRP36 RSPRY1 RSRP1 RTL8A RTL8B RTL8C RTN1 RXFP1 SAFB SAMD9L SAT1 SCAF1 SCARA3 SCFD1 SCG3 SCIN
SDS SEC16A SELE SERP1 SERPINB9 SERPIND1 SERPINE1 SERPINH1 SESN3 SEZ6 SEZ6L2 SF1 SFPQ SFTPD SGCB SGSM1 SH2D5 SH3GL2 SHC3 SHLD1 SIK1 SIRAL2 SKA2 SKI SKP2
SLC16A7 SLC22A17 SLC25A11 SLC25A22 SLC2A14 SLC2A3 SLC32A1 SLC33A1 SLC34A1 SLC35D1 SLC35E3 SLC38A1 SLC6A17 SLC7A8 SMARCE1 SMC2 SMC4 SMDT1 SMG7 SMIM11 SMIM29 SMIM7 SMN1 SMN2 SMURF2
SNAP25 SNAPC5 SNCB SNRPB SNRPE SNTB2 SNU13 SOCS5 SORBS1 SP100 SPEN SPOCK2 SPRED2 SPRY2 SPRYD3 SPTBN4 SPTLC1 SPTY2D1 SQSTM1 SREBF2 SRGN SRM SRRM2 SRRT SRSF10
SRSF2 SRSF3 SRSF7 SSBP3 SSR1 SST SSU72 ST6GAL1 ST8SIA4 STAC2 STAMBPL1 STAT6 STK24 STOML2 STRBP STX16 STX1B STXBP1 STYX SULF1 SUN2 SYN1 SYN2 SYNCRIP SYNGAP1
SYNGR1 SYNJ1 SYNM SYNPO2 SYT7 TAGAP TAL1 TAMALIN TANK TAPBP TARBP1 TARS3 TAS2R14 TBC1D7 TBR1 TCF25 TDRKH TEX26 TEX30 TFCP2 TFEC THEM4 TIA1 TIAM1 TIMM23
TIMM23B TLE4 TLR3 TLR8 TM2D1 TM2D3 TMEM145 TMEM158 TMEM248 TMEM25 TMEM50B TMEM59L TMEM94 TMOD2 TNK2 TNPO2 TOB1 TOB2 TOGARAM2 TPD52 TPD52L1 TPRG1L TRA2A TRA2B TRAM1
TRIB1 TRIB2 TRIM28 TRIP6 TRMT112 TSEN15 TSFM TSHZ3 TSPYL4 TSTD1 TTYH3 TUBA1C TUBB4B TUBG2 TXNDC15 TYROBP UAP1 UBASH3B UBC UBE2D3 UBE2M UBQLN2 UBR4 UBTD2 UCKL1
UEVLD UNC13C UNC79 UPF3A UQCC1 USP11 USP36 USP4 USP6NL UTRN UVSSA VAMP2 VAMP4 VARS1 VIM VPS53 VRK1 VSIG4 VWA5B2 VWC2L WARS1 WDR54 WDR7 WFS1 WIPF3
WLS WNK2 WTAP YEATS4 YTHDC2 YTHDF3 YWHAZ ZBTB16 ZER1 ZFAND2A ZFAND5 ZFAT ZFP36L1 ZMIZ2 ZMYND11 ZNF107 ZNF208 ZNF24 ZNF3 ZNF644 ZNF729 ZNF91 ZNF99

Gene list: PMC7884719-41598 2021 83348 MOESM3 ESM.xlsx-female port-FOS FOS
Study: PMC7884719
